Gene list: double-strand break repair (GO:0006302)
Species: Caenorhabditis elegans
Database: WormEnrichr library Coexpression Predicted GO Biological Process 2018
Set type: genes predicted for the term from their co-expression with genes already linked to it

Genes (88):
aap-1, apc-1, ari-1.4, athp-2, cas-2, cdc-25.1, cec-10, cku-70, coh-4, cpb-3, ctf-4, daf-18, dna-2, drsh-1, dscc-1, eri-1, exo-1, F40F8.11, F52B5.2, fem-3, gld-3, glp-1, gon-4, hcp-1, hcp-4,
him-1, him-17, hira-1, hop-1, hpr-17, hsr-9, htp-3, icp-1, ifet-1, ima-1, ima-2, inx-22, isw-1, K12D12.5, klp-19, lex-1, lin-54, mcm-10, mes-4, mre-11, msh-2, msh-6, mut-7, nasp-2, nmy-2,
nos-1, npp-10, npp-14, npp-15, ntl-2.2, orc-1, pash-1, pgap-1, plk-1, pold-1, pole-1, polq-1, rad-51, rcor-1, rga-3, rod-1, rtel-1, scc-1, sep-1, sin-3, slx-1, smc-4, smgl-2, snpc-1.2, spd-2,
spd-5, sun-1, tbc-2, tim-1, ulp-1, usip-1, wee-1.3, xpf-1, zif-1, ZK973.1, ztf-8, zwl-1, zyg-9
